GO term: dGTP catabolic process
Species: Aspergillus nidulans FGSC A4
Database: Gene Ontology annotations
Description: The chemical reactions and pathways resulting in the breakdown of dGTP, guanosine triphosphate.
Identifier: GO:0006203
Synonyms: dGTP breakdown; dGTP catabolism; dGTP degradation
Parent terms: is a purine deoxyribonucleotide catabolic process; is a deoxyribonucleoside triphosphate catabolic process; is a purine deoxyribonucleoside triphosphate catabolic process; is a dGTP metabolic process
Aspect: biological process
Evidence codes: IBA biological aspect of ancestor

Genes annotated directly (2):
- ANIA_01202 (protein ndxA): involved in, IBA
- ANIA_03331 (uncharacterized protein): involved in, IBA
